Gene set: epithelial cell differentiation involved in prostate gland development
Species: Homo sapiens
Database: Harmonizome dataset GO Biological Process Annotations
Description: The process in which a relatively unspecialized cell acquires specialized features of an epithelial cell of the prostate gland. (Gene Ontology, GO_0060742)
Link: http://amigo.geneontology.org/amigo/term/GO:0060742
Set type: biological process
Association: gene-biological process associations from curated gene annotations
Measurement: association by literature curation

Genes (9):
WDR77, RXRA, FOXA1, PSAP, STAT5A, NOTCH1, TP63, CTNNB1, FGFR2
